Organism: Homo sapiens
Source: miEAA, NPInter mature

microRNAs (27):
hsa-miR-130a-3p, hsa-miR-495-3p, hsa-miR-20b-3p, hsa-miR-92b-3p, hsa-miR-18b-5p, hsa-miR-494-3p, hsa-miR-92a-1-5p, hsa-miR-424-5p, hsa-miR-21-3p, hsa-miR-106a-3p, hsa-miR-19b-1-5p, hsa-miR-193b-3p, hsa-miR-363-5p, hsa-miR-301a-3p, hsa-miR-25-3p, hsa-miR-367-3p, hsa-miR-3666, hsa-miR-138-2-3p, hsa-miR-18a-3p, hsa-miR-590-3p, hsa-miR-4295, hsa-miR-93-3p, hsa-miR-5590-3p, hsa-miR-301b-3p, hsa-miR-130b-3p,
hsa-miR-5688, hsa-miR-454-3p

microRNA set: NONHSAG049919
